GO term: priRNA 3'-end processing
Species: Gallus gallus
Database: Gene Ontology annotations
Description: The process of forming the mature 3' end of a priRNA molecule.
Identifier: GO:1990431
Synonyms: primal small RNA 3'-end processing; priRNA 3' end processing
Parent terms: is a regulatory ncRNA 3'-end processing
Aspect: biological process
Evidence codes: IBA biological aspect of ancestor

Genes annotated directly (2):
- PARN (poly(A)-specific ribonuclease): involved in, IBA
- PNLDC1 (PARN like, ribonuclease domain containing 1): involved in, IBA
